# MP_DECREASED_SOCIAL_INVESTIGATION

Organism: Mus musculus
Source: MSigDB 2026.2.Mm, Mammalian Phenotype Ontology

decrease in the tendency for animals to approach and examine conspecifics

Members (45):
- Maged1 (MAGE family member D1)
- Ube3a (ubiquitin protein ligase E3A)
- Myt1l (myelin transcription factor 1-like)
- Svbp (small vasohibin binding protein)
- Arid1b (AT-rich interaction domain 1B)
- Tcf4 (transcription factor 4)
- Lrtm2 (leucine-rich repeats and transmembrane domains 2)
- mt-Nd6 (NADH dehydrogenase 6, mitochondrial)
- Slc24a3 (solute carrier family 24 (sodium/potassium/calcium exchanger), member 3)
- Shank3 (SH3 and multiple ankyrin repeat domains 3)
- Crtc1 (CREB regulated transcription coactivator 1)
- Gabrb3 (GABRB3, gamma-aminobutyric acid type A receptor subunit beta 3)
- Sipa1l1 (signal-induced proliferation-associated 1 like 1)
- Grin2b (glutamate receptor, ionotropic, NMDA2B (epsilon 2))
- Slitrk4 (SLIT and NTRK-like family, member 4)
- Plau (plasminogen activator, urokinase)
- Slc6a4 (solute carrier family 6 (neurotransmitter transporter, serotonin), member 4)
- Dlgap4 (DLG associated protein 4)
- Capza2 (capping actin protein of muscle Z-line subunit alpha 2)
- Pianp (PILR alpha associated neural protein)
- Fgfr2 (fibroblast growth factor receptor 2)
- Cdkl5 (cyclin dependent kinase like 5)
- Wwox (WW domain-containing oxidoreductase)
- Syngap1 (synaptic Ras GTPase activating protein 1 homolog (rat))
- Elfn2 (leucine rich repeat and fibronectin type III, extracellular 2)
- Agtpbp1 (ATP/GTP binding protein 1)
- Nsf (N-ethylmaleimide sensitive fusion protein)
- Lrfn2 (leucine rich repeat and fibronectin type III domain containing 2)
- Cntnap2 (contactin associated protein-like 2)
- Fmr1 (fragile X messenger ribonucleoprotein 1)
- Eid1 (EP300 interacting inhibitor of differentiation 1)
- Pak2 (p21 (RAC1) activated kinase 2)
- Mir592 (microRNA 592)
- Syn2 (synapsin II)
- Arx (aristaless related homeobox)
- Dyrk1a (dual-specificity tyrosine phosphorylation regulated kinase 1a)
- Ntrk1 (neurotrophic tyrosine kinase, receptor, type 1)
- Map6 (microtubule-associated protein 6)
- Supt16 (SPT16, facilitates chromatin remodeling subunit)
- Frmd5 (FERM domain containing 5)
- Iqsec2 (IQ motif and Sec7 domain 2)
- Rab39b (RAB39B, member RAS oncogene family)
- Taok1 (TAO kinase 1)
- Mir501 (microRNA 501)
- Grin1 (glutamate receptor, ionotropic, NMDA1 (zeta 1))

Exact source: MP:0021111
